PMC5058748-oncotarget-07-31177-s002.xlsx-ZNF224 Gene Peaks promoter-Table S3 Genes That Contain A ZNF224 Enriched Region Within 1 Kb Of The Transcription ZNF224
Homo sapiens, Enrichr library Rummagene transcription factors

Study: PMC5058748
Set type: gene sets mined from supplementary tables of open-access papers
Resource: https://rummagene.com/

Genes (1505):
PPA1, HAGH, RPRD1A, THEM6, CCDC88C, ANKRD63, ZBTB21, KANSL2, SPR, IFNAR1, ENDOD1, DNAJB5, TFAP4, MMP16, ACOT9, CHAF1B, RNF8, ST8SIA6, MRPL41, KEAP1, DBF4, WDR45, ERP29, RPL26, CAPN7,
UBE3D, UBE2O, UBE2Q2, IGLL1, OGFOD3, MYL12A, RAE1, PARK7, MTUS1, RP9, GCN1, PTCRA, LRRC59, FLT3, PHAF1, SNTG2, GPR137, EOGT, COQ7, PIGF, NWD2, AFTPH, MAGEB4, RABEPK, GFPT2,
RAB24, AXDND1, WWC1, PLCL1, QRICH2, PDZD11, PRDX4, RIOK2, ST13P4, NEK7, LYST, CPSF7, SLC30A7, TMEM135, PROSER1, SMC6, AARS1, SUGP2, DYNC2I1, TOMM20, LRCH3, STARD8, KLHL8, SFMBT1, RAVER2,
AGPS, NAA40, PEX5L, ASTN2, IGHMBP2, RPL37, KPNA4, KLHL23, HIRIP3, CNOT2, TBCEL, LYRM4, VTA1, NMNAT1, CUX1, VCF1, SYNM, OLFML2B, SHPK, MKI67, ADCY9, PLD6, RPLP2, PARL, HBP1,
COA7, ZDHHC1, ARMC7, RGS6, SRSF11, SCOC, TTBK2, B3GALNT2, MXD1, RASSF8, RPAIN, SLC25A4, GALNT2, KIF9, LIMS1, UBE3A, RPL27A, SERINC1, TTK, MTRF1L, PLCB4, SLC35A3, PGAP2, PSMD9, COMMD3,
SMIM12, DYNLT2B, ABHD17B, STXBP5, GOLT1B, PITHD1, INTS8, SEC14L1, RPL22L1, TRIP4, RANBP6, RNF24, CROT, STK32C, EXO5, TOM1L2, TMX4, PALM2AKAP2, DIP2A, PARD6B, MARCHF5, RRP1B, RGMA, DNAJC27, SLC18B1,
PPP1CB, ASCC1, MTMR10, COPB1, WNK2, ZCCHC17, CEBPZ, TMEM237, RAD23A, SNRPA1, FMN1, RNF144B, CMPK2, FAM222A, LIMA1, DCAKD, B3GLCT, ENTPD5, UBXN2A, GNB5, GLUL, LRRC4, ATP7B, RNF115, MTHFS,
CYSTM1, EDC3, NCOR1, MED12L, PXYLP1, PYM1, LRRC9, PIANP, DNAJC9, TMEM60, CCDC47, GCFC2, TTLL7, ADGRG6, CD24, IGSF9B, SNX9, MATCAP2, RMDN2, NDUFB7, OSBPL1A, DHDDS, SPAG4, RWDD1, POPDC1,
TNPO1, ARF1, JAK2, SGTB, HTATIP2, ZER1, BRME1, SCMH1, R3HDM1, SLC26A5, SUSD4, YBEY, SLMAP, DDX31, ZNF804B, INPP5K, NUB1, RUNDC3B, NALF2, CIB2, MEAF6, DNAJB14, RICTOR, MOK, EFCAB10,
HECTD4, FAM133A, VEZF1, TNXB, TOMM34, KIAA0319, EHBP1, ABCA5, SLC66A2, MCM4, GTF3C5, MAP2K5, RBM17, B4GALT4, EFCAB6, PIGG, ZNRF3, PPP4R3A, PLSCR3, GAPVD1, HNRNPA2B1, BCDIN3D, IFTAP, TRIM10, MVD,
MARVELD2, FOXD3, MRPS33, CDYL, SLC4A11, EIF2S2, KLHDC1, TRPM6, TIMM29, FOXD1, EPB41L5, PDE3B, CAV2, SCN4B, ATPAF1, ULK2, WBP2, CRAT, SPATA22, CYB5R4, EFCAB3, NEMP2, BCAP29, EDF1, PACS1,
VPS13A, ZNF746, SERF2, USP25, MRS2, TMEM219, PDE4A, MFSD11, RPS6KA1, GMPPB, ST13P5, CRLS1, DR1, DDX19A, MAU2, ATAD3C, LSM11, RILPL1, SLAIN1, P3H4, PEX1, LTV1, GPT2, MYO1D, RASA1,
FIGN, MPC2, NDUFS7, GMDS, TRAPPC10, RAB22A, FANK1, SV2B, SPPL2B, EIF3D, INTS15, IL17B, MTHFD1L, BTAF1, ARMC3, MAP3K3, NAPEPLD, DYNLT3, DMXL1, PDGFC, ADAMTSL3, SERHL2, ACTR6, URB2, CTRB1,
SRP9, CREM, VPS45, ADAMTS15, RNASET2, FNIP1, ERMARD, RBBP8, MTNR1A, ECEL1, ZNF791, ASH1L, CCDC138, CLOCK, UVSSA, CD40, GNPDA2, PARP1, VTI1B, PGAM5, DOHH, MLF2, DNAH11, MAN1A2, ABCA3,
NAA20, UBE2E2, REL, LPAR3, UBTF, CELF1, UGCG, MBLAC2, PPP1R11, PAQR3, FTH1, FBXO5, MAP3K5, SEMA4B, TBC1D7, USP24, MTF2, TRIM52, SOCS2, NT5DC3, TRAF3, DUSP10, UBAP2L, COCH, SRA1,
KBTBD2, MMAB, DIAPH3, TSEN15, MOG, RPUSD4, HOMER1, RPS6KL1, TMCC1, TRIM35, P2RY1, CHCHD10, AMZ2, LY9, EOLA2, ERCC4, LCMT2, TMTC3, FRMPD1, TDP2, DENND5A, NOL7, ELOVL2, CFAP410, CCNF,
ABHD14A, PTBP3, CCDC200, CUL4A, SLC30A1, TRIM39, KCTD18, MYADM, MYO9A, SPATA18, GNAI1, GAK, GLT8D1, ZSCAN10, TM2D3, FAN1, PLEKHM3, GRK4, TMEM171, MCM10, ADPGK, ADARB2, GTF2H1, RABL2B, C2CD2,
TIFA, HSPD1, STK32A, MT1X, RPS10, PCNX2, GOSR2, SSH2, CCDC170, ATP5ME, TBXAS1, CLIP4, HUNK, PACS2, FOXJ2, SAP130, TMC7, ZHX1, BDH1, RALYL, UBE2E3, CEP95, ADAMTS20, DELE1, CAGE1,
NRIP3, SNX8, MOSPD2, LEPR, ABHD18, TM9SF3, ARHGEF39, NR4A3, FBXO31, ENDOV, RPL4, LPAR5, KCNK1, EXO1, NDST3, ATP6AP2, MZT1, DYNC1LI2, SSR3, CEP170, COQ8A, NDUFB11, SELENOH, ZNF274, GPR75-ASB3,
MET, RIMKLB, QTMAN, SERP1, ATF5, ZC3H6, BAG5, BMP8B, MECR, TEN1, LYRM1, SLF1, F3, UTP14C, SP4, HEATR1, URGCP, AMN1, BLOC1S6, STMN3, BRK1, TSPAN9, INSYN2A, FLII, PRR5,
RPL30, PTPN18, ZBTB2, DSCC1, FRMD4B, PPP1R15A, CCDC112, CDCA8, DPP8, CLDN1, ECSIT, MME, SYCE3, LBH, SLC19A3, PIBF1, RAD9B, TMED8, FABP6, SLC39A14, PANK2, MEGF10, CBS, PLSCR4, DNMBP,
COLGALT1, CTSF, DCBLD1, ZMYM1, ATP1B1, PPRC1, POLE3, HIKESHI, GRAMD1A, CHDH, RAB23, SESN1, SRRM3, CIAO2B, CALCR, SCNN1B, HSD11B1, TUBE1, SLC1A5, ZFYVE27, VPS26C, KHDRBS2, NGRN, IL15RA, ZC3H14,
TAB2, GNAQ, PC, MRM2, FAM171B, PARD3B, MED9, AMDHD1, CASP6, GPATCH3, PREX1, SLC35G1, SLC12A9, MSH3, PRDX5, ALKAL1, SIPA1L3, NIM1K, CDCA2, DHX57, CYP1A1, PLCG1, BMP8A, ECHDC1, CALR3,
SEC31A, TXNL4B, GEN1, HADHB, RGL1, AZI2, SMIM13, CEBPG, COQ10A, BCAR3, MRPL20, NABP1, DDX21, PHTF1, CPM, CTPS2, DYNLL1, RPL26L1, RCBTB1, NARF, CLN5, PIP5K1B, NWD1, GRIA2, SLC3A2,
KRCC1, ADK, CEPT1, SOWAHC, SPRY1, STRN, FLCN, TIMM22, ATP6V0D1, ARL1, CCDC110, STX16, CDCA7L, PLAGL2, CYBC1, CERS5, SMARCE1, PARPBP, ALKBH3, IGLL5, ZGRF1, SLC35F3, HDAC4, ASB13, SMOC2,
PEX13, SEPHS1, RPS9, SCNN1G, PRDM2, RFLNB, XBP1, RABL2A, KDM1B, ASB3, CHEK1, SLA, NR1D2, DNER, CCT8, ZFTA, ANKRD37, POLDIP2, ITGA2, ARIH2, STMND1, STX5, PPP2R2B, ZBTB49, P3H1,
CEP85, BMPR1B, EFTUD2, TMEM39B, KLHL2, ZNF365, SLK, HSPA14, SLC12A2, WDR4, ITGB8, CBX7, LACC1, LAMA2, MAGEB1, SLC37A4, SCN5A, RASEF, COQ2, ANKRD52, CTSH, ZNF644, COQ9, WDR26, TIPIN,
BDNF, ENOX2, TTC3, FAM117B, DPY19L3, CRPPA, L3HYPDH, PIP4K2C, LRRFIP2, DICER1, RUSC2, NYAP1, PRNP, TMX3, WEE1, FOXN3, NIPSNAP1, PATL1, CYP4V2, ELAVL4, HAP1, IST1, WDFY3, TIPE1, STUM,
PDE4DIP, FAM47E, WDFY1, PLAAT1, MARCHF8, PXN, GLIPR2, FAM13B, ZFAND6, INKA2, RRAGA, NUP153, CDV3, TMEM47, ABCG2, MED13L, NFYC, NLGN1, PRSS38, BRWD1, PPARG, SMIM26, ARHGEF11, CDS2, EIF4A3,
VAV3, EBAG9, KICS2, TBX6, ARHGAP26, KCNIP3, NAP1L3, AKAP9, SRGAP1, LOX, ANKRA2, TOP2B, GLRA3, FADS6, PIEZO1, TMEM107, LRRC61, CCNJ, DDX39A, SH3BGR, GGA3, NDUFB9, MOAP1, GRSF1, TBC1D32,
NSMAF, VASH1, PROK2, DGCR8, SV2C, GON7, FUBP1, IFNGR1, GLMN, NUDCD2, MDH2, CDK5RAP1, CFAP61, MAPK9, SETD3, DUSP15, YY1AP1, ERBIN, PRELID3B, DHCR7, AAMDC, TMEM117, DEPDC5, PIGZ, SAP30L,
AGO3, MIMS1, ANAPC11, AKAP7, ECI1, LAGE3, NOS1AP, DCPH1, PTPRH, RAC2, EXOC2, SHPRH, FOXM1, ST13, PTBP2, PPP1R3D, PET117, ASPH, MPP3, TFRC, RAD51, SLC4A8, MACROD2, DCUN1D4, TP53BP2,
ITGB1BP1, INSL3, GMNN, MEAK7, LRIG3, SALL1, PPP4R3C, FANCA, ERRFI1, MAGEB2, FAM133B, CRACDL, PLK3, ATG4C, ARL15, NOL8, SAR1A, TUT7, USP10, RBBP4, GCAT, SRFBP1, PBRM1, TMEM248, FBXL18,
TRIM14, CGGBP1, TMEM14A, BOC, NHSL2, BZW2, GRB2, KCTD13, THOC7, YIPF1, MACF1, ABCD3, HNRNPH1, GLRB, PACRGL, PYGO2, LAMTOR5, GPN3, AMDHD2, ZCRB1, RNF180, SLC36A4, EIF4G2, ME2, ITGAV,
CYP4F22, RGL2, GNPTAB, CAMLG, ALG2, RMND5B, STAB2, CIB1, DLG5, ZZZ3, TBK1, POP4, TWF1, INPP5F, EPHA3, NMU, PLPP5, NPPB, AGO1, POLD2, PRDX6, TENT4A, TSEN54, OSGIN2, TRIM67,
VPS54, CREB1, GCLM, ANKRD11, TENT2, GTF2H3, ZFYVE9, CDC14C, VSTM2A, SIAH1, ATAD3B, OSBPL6, UBAC2, MT2A, SLC31A1, HP1BP3, AP3S1, SLC7A6OS, SNX16, BEND3, SEL1L, CDKN2C, FBXO30, FTSJ3, MAPK8IP3,
NREP, SLC9A2, STX11, NFE2L2, FAM180A, RBM47, NFKB1, CLCN3, ZNF880, FNDC3A, DDX4, BRAP, MKS1, PDSS2, SLC24A4, SHOC2, RNF4, MFSD6, RAD51C, FAM168A, ENO1, FAT1, TRAIP, TERF2IP, ARHGAP10,
TNIP2, PEDS1-UBE2V1, APBB3, CDK2AP2, SAYSD1, SERPINE2, KLRC1, MOV10L1, ELAVL1, EIF4E2, COG2, DNTTIP1, PRR7, RLF, BHMT2, ITPRIP, WBP11, CDC42BPA, REXO1, DENND4C, CLVS2, ATRIP, LHX2, CADM2, BCAT2,
WASF1, DDX41, SCAMP2, MUL1, MRNIP, PTPRD, ADPRM, COPS2, USF1, NPTN, STK10, CAB39, CD209, SLC25A28, TSR3, ARFIP2, PLA2G12A, SSU72, GRIN2D, ATF7IP2, MANEAL, WT1, MTRF1, BPTF, MYB,
TAF15, BMPER, MYO6, TNPO3, RPL23, APC, USP4, EIF4H, ABCB10, PXT1, CCSAP, CAPZA2, SMAP2, CLCN7, LRIF1, ALKBH4, SF3A1, CNEP1R1, ATG9A, ITPR3, MGAT1, NIP7, KATNAL1, RRM2, AK5,
NLRC4, RBM33, KLF11, MYLK, APLF, EFHD1, DGKE, RRP15, TXLNB, ZNF260, ALDH3A2, GGACT, JMJD6, STARD9, CCDC87, BLCAP, ABL2, STAU2, LSM14A, ASNS, DEPDC1B, KRT81, ITSN2, ABHD13, FOXI3,
SACK1B, SCYL2, DNAH14, CDKL2, DCUN1D2, STIM1, NEDD1, TMED4, ZFP64, NARS1, SRRT, SERHL, WAPL, B4GALT6, AAR2, STAT5B, FZD4, RSPH9, RPRD1B, SLC25A16, TPR, UBA5, TMEM9B, H2BC13, MMP25,
ZCCHC9, MAPKAPK5, PPIL6, MRPL46, PASD1, CYREN, NCOA7, COA3, FRMD3, SND1, CILK1, COPB2, ANGPTL6, CKAP5, DUSP22, TMEM167A, CTRB2, PEDS1, JRKL, LIN7C, DAG1, SERGEF, ATP6V1H, NPY2R, TRIM23,
DDX17, PIGX, PMS1, UQCRB, PTPDC1, HECW2, ZNF174, CETN2, ATAD3A, DNAJC19, ST6GALNAC2, BCL7B, STEAP2, SETBP1, ST3GAL3, NUFIP2, SLC16A1, SLC33A1, ARSK, MTERF1, YKT6, SPG7, MTIF3, CRIM1, NRDC,
ASCC3, TRPC4, NDUFA10, PPP1R15B, THNSL1, LIPT1, TSEN2, PREPL, IQCB1, SP3, SPRING1, KDELR3, AEBP2, SYNCRIP, RASGRF2, TCF25, REV3L, PPM1H, ZNF385B, LOXHD1, PDZK1P1, TCP11L1, GAS6, TMEM161B, NUDT19,
MDH1, EPDR1, ICA1L, AIG1, IPO13, PEX11A, LIPA, AKIP1, TSTD2, TMEM170B, RALGPS2, NFAT5, ZNF655, ARID4B, CORO2B, FBF1, SNAP29, BIRC2, ARL4A, RB1, TMEM50B, ZNF566, TARBP2, HDAC2, EID2B,
FLVCR1, KNOP1, ZC4H2, GABRA2, PLLP, SVOP, SANBR, DPH6, CACHD1, GDF6, BLOC1S2, SPSB4, NKAIN2, LCN15, SLC39A1, PERP, ERC1, GEMIN5, ALDH9A1, PHF10, PSMD6, SELENOS, SMCO4, ASZ1, DNAJC25-GNG10,
RNPS1, ARHGEF7, ADD1, CATSPERE, EPC1, SGCB, ITGA11, BNIP3, FSD1L, DDX19B, LRRC8D, UROS, ZNF790, WWC2, SAMD4B, SLC40A1, MARK3, PGPEP1, GSG1L, LRRC8C, FRMD6, NDOR1, HEY2, ZNF212, HTATSF1,
BMPR1A, UACA, ATP6V0E1, CDC27, RCAN1, PDE11A, TSR1, PAPSS1, ARFRP1, CENATAC, JOSD1, LSMEM2, LHX3, TBC1D20, AFF4, HPCAL1, PSMD2, FAM47E-STBD1, TMEM254, MCEE, TTC33, MYO18A, TPM1, SERPINB6, RRAGD,
CDH1, TSGA10, DIPK1A, ATP5F1B, PLA2R1, DNMT3A, EIF4A2, ZNF697, TRMT10A, DUSP18, KLRC4, NXPE3, CSPG4, ARPC5L, CDPF1, PIGA, PCBD2, MAST1, SNX12, BORCS5, DDX55, CAMK2G, GSTZ1, MSI2, LNP1,
SMG9, IL5RA, CHMP4C, XPC, RBM6, GTF2H5, ASPSCR1, CHD9, TAOK1, AAGAB, DNAJC25, SCRT1, SH3PXD2A, CALB2, FYRD1, NRP2, TNXA, ANKRD13C, RASSF1, RPL32, RFESD, LUC7L2, IPMK, MYH10, ATP23,
TBCCD1, MELK, LRRC20, FCSK, SSBP2, PKMYT1, TYK2, CREG2, NFIA, HSDL2, FAM234A, GON4L, LRP6, SPAG16, SHLD2, DNAAF1, ENAH, NPTX2, ACTR10, CDC14B, XPO5, SECISBP2L, CREB3L3, NFIX, GEMIN7,
REST, CEP126, TRIM13, MAP4K3, EAF1, NEUROD2, RAB5IF, DCTD, PPP1R3C, NDUFA2, TMEM86A, DIPK2A, CDYL2, CCSER2, VMAC, TNFSF14, SLC9A7, YWHAZ, DISC1, BLVRA, TTC13, ATP8A1, RPL15, PAXBP1, CAPN5,
RNF187, ACBD7, PARP9, DRC8, FAM76B, SLC46A3, DDHD2, IMMP2L, ATP1A1, FAM114A2, SFT2D2, PPP1R7, INTS1, RPS6KB1, MAT2A, GNL2, LRBA, PKIG, TULP3, GTF3C6, WDR35, STK33, GPR137C, UBE2G2, RAMACL,
TIGD4, PRKAA1, MYNN, PTP4A2, PDZK1, BTF3L4, ZC3H13, APLP2, SF3B1, ABL1, AP5M1, CWC15, SLC25A12, RFTN1, CTH, LRIG1, CCT2, SCN8A, FAM228B, CHSY1, PWP2, POLR3B, MYL12B, ZNF250, USP45,
KCTD3, BBS1, CTR9, TRIM7, MRPS14, ZFP1, RAPGEF5, SMC5, MED15, CCDC90B, KLHDC10, MKNK2, SH2D2A, EOLA1, KRT86, UTP14A, NOVA1, AFF1, MTF1, LRRC8B, AP5Z1, SEMA3F, DUSP11, TTLL13, FEN1,
KTN1, DRG1, AKAP1, CLEC2L, ISM1, PRSS23, ZNF292, UGDH, TK1, TOP1, TK2, OPN3, CCN5, PXK, METTL9, GRAMD1C, POGLUT2, ARFGEF1, ATRAID, LRRC46, SPNS3, NAT10, MPPE1, LINS1, RBM12B,
RESF1, LARP1B, EZH2, PTPRB, PSIP1, RASGEF1B, SYDE2, ZDHHC14, HAUS8, ATP5F1C, RAB10, PTK7, NAE1, MBTPS1, FZD7, ETV3, HDAC7, EPHX4, TOM1L1, TMSB10, ARHGAP12, GRAMD4, MIER1, CTNNB1, PRKACB,
DSN1, TRAF3IP2, OARD1, SRSF1, SULF2, MTFR1, MAN1B1, HDAC9, RAMAC, FBXO9, RBKS, RIDA, SIRT1, DTL, ESYT2, DIRAS2, PHYH, MFSD12, USP43, COPS3, ING4, TPCN1, GATC, PPP2R5A, GSX1,
SURF4, KCNMB4, PDCD10, KIFC3, DACT1, TUBA1C, ITFG1, ARHGAP1, AGL, IFT74, MEF2D, INTU, FBH1, CLP1, ANXA4, AADAT, GAA, NUBPL, NDRG4, LYPD8, SOS2, RBM20, MYO19, NELFA, SYNJ2,
PPP6R1, STARD4, EMC8, SUN2, NHSL1
